mitochondrial unfolded protein response (GO:0034514)
Caenorhabditis elegans, WormEnrichr library GO Biological Process AutoRIF Predicted zscore

Set type: genes predicted for the term from their co-expression with genes already linked to it

Genes (200):
pde-6, unc-9, nrx-1, mgl-2, dmsr-1, tps-1, pdfr-1, unc-2, unc-103, F32B5.7, lim-9, ZC581.9, egl-10, shl-1, unc-58, ncx-2, azin-1, mfsd-6, dlk-1, tub-2, T13H5.1, nca-2, sbt-1, dmsr-8, gbb-1,
frm-3, C44H9.5, ncs-2, kcc-2, pes-7, prk-1, dgk-5, Y43E12A.2, ZC190.4, T28D6.4, madf-9, nhr-88, klu-2, R13H4.5, nssp-70, seb-3, lin-18, gpa-7, ZK131.11, sem-4, nhr-1, ilcr-1, plc-1, mrp-1, gpcp-1,
camt-1, unc-7, nlg-1, ncx-4, nhr-45, C34F6.10, unc-82, abts-3, unk-1, glb-24, fbxl-1, deb-1, unc-49, tmc-1, F21D12.3, unc-104, mpz-1, grk-2, glt-4, hda-4, K02A6.3, K05F1.6, Y71G10AR.4, lfe-2, dnbp-1,
hlh-11, pde-3, rskn-2, srlf-32, T12A7.2, gap-1, ptl-1, sipa-1, lin-2, dop-5, inx-1, srr-4, pitp-1, lin-14, nlp-14, aex-3, unc-10, unc-79, olrn-1, jph-1, ace-2, vhp-1, ida-1, nep-26, nep-21,
ncr-1, wdfy-3, F32B5.6, unc-36, lpr-2, mca-3, lgc-50, ztf-17, ptp-1, lgc-39, eat-4, nep-2, qui-1, snf-3, daf-7, nhr-120, kin-1, tpa-1, ceh-18, kvs-3, dgk-1, DH11.5, pde-4, F28C1.3, aat-5,
ifb-2, mrp-2, tax-6, trk-1, H11E01.3, lec-3, C26D10.6, dop-2, marc-5, kin-2, saeg-1, exp-2, atln-2, egl-8, hif-1, M03C11.1, lev-10, rbf-1, unc-14, nhl-1, zfh-2, F46G10.2, rpy-1, jnk-1, let-756,
F35B12.10, gar-2, Y15E3A.4, gbb-2, unc-53, kcnl-1, nep-11, unc-80, F54G2.1, xbx-5, pef-1, ckr-2, nkb-1, mef-2, aexr-3, Y70G10A.3, ampd-1, lin-59, F10E7.9, unc-73, K03A11.5, slo-2, tom-1, unc-18, T01E8.1,
flp-19, spv-1, kin-29, igeg-1, gfrl-1, T23F2.2, daf-5, unc-13, hir-1, cpna-5, dgk-3, scd-2, klp-4, arcp-1, slo-1, acy-3, H10E21.5, Y105C5A.15, pde-1, ZK470.2, bug-1, pxl-1, VM106R.1, C45G7.13, ist-1
